anterior commissure morphogenesis (GO:0021960)
Homo sapiens, miEAA, GO Annotations indirect mature

microRNAs (189):
hsa-miR-106a-5p, hsa-miR-106b-5p, hsa-miR-1182, hsa-miR-1197, hsa-miR-1228-3p, hsa-miR-1237-3p, hsa-miR-124-3p, hsa-miR-1246, hsa-miR-1248, hsa-miR-1252-5p, hsa-miR-1271-5p, hsa-miR-1273h-5p, hsa-miR-1277-5p, hsa-miR-129-5p, hsa-miR-130a-3p, hsa-miR-130b-3p, hsa-miR-1468-3p, hsa-miR-1470, hsa-miR-149-3p, hsa-miR-151a-3p, hsa-miR-17-5p, hsa-miR-1827, hsa-miR-183-5p, hsa-miR-190a-3p, hsa-miR-192-5p,
hsa-miR-193a-3p, hsa-miR-193b-3p, hsa-miR-196a-5p, hsa-miR-19a-3p, hsa-miR-19b-3p, hsa-miR-20a-5p, hsa-miR-20b-5p, hsa-miR-21-5p, hsa-miR-26b-5p, hsa-miR-301a-3p, hsa-miR-301b-3p, hsa-miR-302a-3p, hsa-miR-302b-3p, hsa-miR-302c-3p, hsa-miR-302d-3p, hsa-miR-302e, hsa-miR-30b-3p, hsa-miR-3124-3p, hsa-miR-3125, hsa-miR-3134, hsa-miR-3140-3p, hsa-miR-3150b-3p, hsa-miR-3154, hsa-miR-3185, hsa-miR-3190-5p,
hsa-miR-3192-5p, hsa-miR-331-3p, hsa-miR-335-3p, hsa-miR-339-5p, hsa-miR-33a-5p, hsa-miR-33b-5p, hsa-miR-3529-5p, hsa-miR-3612, hsa-miR-3666, hsa-miR-3667-3p, hsa-miR-3672, hsa-miR-3675-3p, hsa-miR-3689a-3p, hsa-miR-3689b-3p, hsa-miR-3689c, hsa-miR-370-3p, hsa-miR-3714, hsa-miR-372-3p, hsa-miR-373-3p, hsa-miR-379-5p, hsa-miR-3912-5p, hsa-miR-3916, hsa-miR-3924, hsa-miR-3938, hsa-miR-4286,
hsa-miR-4287, hsa-miR-4295, hsa-miR-431-5p, hsa-miR-4311, hsa-miR-4435, hsa-miR-4446-5p, hsa-miR-4450, hsa-miR-4451, hsa-miR-4463, hsa-miR-4469, hsa-miR-4471, hsa-miR-4492, hsa-miR-4498, hsa-miR-4499, hsa-miR-4505, hsa-miR-4511, hsa-miR-4517, hsa-miR-4524a-3p, hsa-miR-454-3p, hsa-miR-4650-3p, hsa-miR-4667-3p, hsa-miR-4668-3p, hsa-miR-4685-3p, hsa-miR-4694-5p, hsa-miR-4722-5p,
hsa-miR-4728-5p, hsa-miR-4755-5p, hsa-miR-4768-5p, hsa-miR-4775, hsa-miR-4784, hsa-miR-4803, hsa-miR-491-5p, hsa-miR-5001-5p, hsa-miR-5006-3p, hsa-miR-5011-5p, hsa-miR-5088-3p, hsa-miR-512-3p, hsa-miR-519a-3p, hsa-miR-519b-3p, hsa-miR-519c-3p, hsa-miR-519d-3p, hsa-miR-520a-3p, hsa-miR-520b-3p, hsa-miR-520c-3p, hsa-miR-520d-3p, hsa-miR-520e-3p, hsa-miR-526b-3p, hsa-miR-541-3p, hsa-miR-548aj-5p, hsa-miR-548aw,
hsa-miR-548c-3p, hsa-miR-548f-5p, hsa-miR-548g-5p, hsa-miR-548x-5p, hsa-miR-5691, hsa-miR-5787, hsa-miR-590-3p, hsa-miR-605-3p, hsa-miR-605-5p, hsa-miR-6134, hsa-miR-624-3p, hsa-miR-626, hsa-miR-642a-5p, hsa-miR-650, hsa-miR-654-5p, hsa-miR-656-3p, hsa-miR-670-5p, hsa-miR-6741-3p, hsa-miR-6748-3p, hsa-miR-6757-3p, hsa-miR-6769a-5p, hsa-miR-6769b-5p, hsa-miR-6773-3p, hsa-miR-6779-5p, hsa-miR-6780a-5p,
hsa-miR-6785-5p, hsa-miR-6799-5p, hsa-miR-6801-3p, hsa-miR-6805-3p, hsa-miR-6808-5p, hsa-miR-6809-3p, hsa-miR-6810-3p, hsa-miR-6817-3p, hsa-miR-6833-3p, hsa-miR-6845-3p, hsa-miR-6857-5p, hsa-miR-6859-5p, hsa-miR-6864-3p, hsa-miR-6866-5p, hsa-miR-6867-3p, hsa-miR-6868-3p, hsa-miR-6870-3p, hsa-miR-6873-3p, hsa-miR-6875-3p, hsa-miR-6876-3p, hsa-miR-6883-5p, hsa-miR-6885-3p, hsa-miR-6893-3p, hsa-miR-6893-5p, hsa-miR-7-5p,
hsa-miR-7106-5p, hsa-miR-7110-3p, hsa-miR-7113-3p, hsa-miR-762, hsa-miR-769-5p, hsa-miR-7978, hsa-miR-8055, hsa-miR-8059, hsa-miR-877-5p, hsa-miR-92a-2-5p, hsa-miR-92a-3p, hsa-miR-93-5p, hsa-miR-940, hsa-miR-96-5p
